# GOBP_REGULATION_OF_MYOTUBE_DIFFERENTIATION

Organism: Homo sapiens
Source: MSigDB 2026.2.Hs, GO biological process

regulation of myotube differentiation

Members (38):
- ACTN3 (actinin alpha 3)
- ATP11A (ATPase phospholipid transporting 11A)
- BDNF (brain derived neurotrophic factor)
- BHLHA15 (basic helix-loop-helix family member a15)
- BHLHE41 (basic helix-loop-helix family member e41)
- CCN3 (cellular communication network factor 3)
- CEACAM5 (CEA cell adhesion molecule 5)
- CYP26B1 (cytochrome P450 family 26 subfamily B member 1)
- DMPK (DM1 protein kinase)
- FBXO22 (F-box protein 22)
- HDAC4 (histone deacetylase 4)
- HDAC5 (histone deacetylase 5)
- HDAC9 (histone deacetylase 9)
- LMOD3 (leiomodin 3)
- MAML1 (mastermind like transcriptional coactivator 1)
- MAPK14 (mitogen-activated protein kinase 14)
- MIR1-1 (microRNA 1-1)
- MIR133A1 (microRNA 133a-1)
- MIR133B (microRNA 133b)
- MIR200B (microRNA 200b)
- MIR206 (microRNA 206)
- MMP14 (matrix metallopeptidase 14)
- MYF5 (myogenic factor 5)
- MYF6 (myogenic factor 6)
- MYOD1 (myogenic differentiation 1)
- MYOG (myogenin)
- NACA (nascent polypeptide associated complex subunit alpha)
- NKX2-5 (NK2 homeobox 5)
- NOTCH1 (notch receptor 1)
- PIEZO1 (piezo type mechanosensitive ion channel component 1 (Er blood group))
- RBM24 (RNA binding motif protein 24)
- RPL3L (ribosomal protein L3 like)
- SHOX2 (SHOX homeobox 2)
- SIK1 (salt inducible kinase 1)
- SMYD1 (SET and MYND domain containing 1)
- TBX1 (T-box transcription factor 1)
- TMEM119 (transmembrane protein 119)
- XBP1 (X-box binding protein 1)

Exact source: GO:0010830
